Organism: Canis lupus familiaris
Source: Gene Ontology annotations
Aspect: molecular function
Evidence codes: IBA biological aspect of ancestor; IEA electronic annotation

Genes annotated directly: enables, IEA (4):
CAFA-T2R67 TAS2R10 TAS2R42 TAS2R41

Genes annotated directly: enables, IEA; IBA (13):
TAS2R1, TAS2R39, CAFA-T2R2, LOC100682759, TAS2R3, TAS2R38, TAS2R5, CAFA-T2R12, A0A8I3P0H2, TAS2R4, CAFA-T2R43, TAS2R7, TAS2R40

GO term: bitter taste receptor activity
Combining with soluble bitter compounds to initiate a change in cell activity. These receptors are responsible for the sense of bitter taste.
Identifier: GO:0033038
Parent terms: is a taste receptor activity
